Organism: Rattus norvegicus
Source: Rat Genome Database disease ontology annotations
Evidence codes: ISO sequence orthology

Genes annotated directly (1):
- Prpf6 (pre-mRNA processing factor 6): ISO from OMIM; ISO from ClinVar PMID:21549338

Disease: retinitis pigmentosa 60
A retinitis pigmentosa that has material basis in mutation in the PRPF6 gene on chromosome 20q13.33.
Identifier: DOID:0110411
Synonyms: RP60
Parent terms: is a autosomal dominant disease; is a retinitis pigmentosa
